Set: GOBP_MAINTENANCE_OF_BLOOD_VESSEL_DIAMETER_HOMEOSTASIS_BY_RENIN_ANGIOTENSIN
Species: Mus musculus
Database: MSigDB 2026.2.Mm, GO biological process
Description: maintenance of blood vessel diameter homeostasis by renin-angiotensin
Exact source: GO:0002034

Members (12):
- Ace (angiotensin I converting enzyme)
- Agt (angiotensinogen)
- Agtr1a (angiotensin II receptor, type 1a)
- Agtr1b (angiotensin II receptor, type 1b)
- Agtr2 (angiotensin II receptor, type 2)
- Cyp2j5 (cytochrome P450, family 2, subfamily j, polypeptide 5)
- G6pdx (glucose-6-phosphate dehydrogenase X-linked)
- Mas1 (MAS1 proto-oncogene, G protein-coupled receptor)
- Mrgprd (MAS-related GPR, member D)
- Ren1 (renin 1 structural)
- Rhoa (ras homolog family member A)
- Serpinf2 (serine (or cysteine) peptidase inhibitor, clade F, member 2)
